Relations of Homo sapiens STARD5 in curated interaction databases, through Pathway Commons

STARD5 interacts with PRNP (BioGRID) [PMID 21301993].